# MP_ABNORMAL_ION_HOMEOSTASIS

Organism: Mus musculus
Source: MSigDB 2026.2.Mm, Mammalian Phenotype Ontology

anomaly in the processes involved in the maintenance of an internal equilibrium of charged molecules in the fluids and tissues

Members (1294):
Grin3b, Klk5, Chek2, Foxd2, Ar, Lrrk1, Psg25, Kcne1, Vkorc1l1, Ociad1, Cfap36, 1700029F12Rik, Ap4e1, Adcy6, Fdxr, Zfyve28, Wdr27, Cacnb3, Wdr36, Ltf, Mpig6b, Lcmt1, Gdap1, Slc40a1, Paqr6,
Heph, Rnf43, Atp4a, Stx7, Tarbp1, Clcnka, Dipk1a, Pcmt1, Epg5, Cyb5d2, Il2ra, Ghr, Trex1, Cfb, Fam234b, Cd200, Agt, Cyb561, Kcne2, Cpap, Tmem225, Slc4a4, Cisd1, Parvb, Erp44,
D830005E20Rik, Nfatc2ip, Rnf10, Dock2, Ttll3, Fth1, Pdzd8, Selenok, Vegfb, Traf2, Rgs1, Dusp26, Spink13, Scnn1b, Wdr62, Aurkaip1, Ccdc78, Cand2, Tmem100, Bhlhe40, Epo, Mas1, Irx6, Tbc1d12, Trim56,
Pitx3, Abcd3, Smarca2, Atp6v0a4, Slc38a2, Paqr5, Ceacam16, Asb5, Ttll6, Gstm6, Slc22a8, Pth1r, Cldn19, Gpr22, Dpy30, Ppie, Ascc2, Faah, Kank1, Ctso, Daam2, Prdm5, Usp1, Wee2, Pkd2l2,
Skic2, Rad21l, Coasy, Lepr, Macroh2a2, Plcl2, Tcirg1, Mxd4, Entr1, Eif4g2, Adad1, Umod, Fcer1g, Fnip2, Pik3c2a, Ing4, Klhl18, Cul9, Bhmt, Slc38a11, Atp12a, Slc29a3, Eif4e3, Fnip1, Pnpla7,
Sod2, Elmod1, Slc34a1, Tmem218, Zzef1, Abcb4, Cyp2ab1, Herc1, Mybph, Fdxacb1, Bach2, Slc24a2, Sema3e, Znhit1, Kl, Adipor1, Akr1b1, Lamp1, Kif1b, Fbxw15, Mocs2, Dlx3, Kcnj13, S100b, Slitrk4,
Tbc1d2, Cdh4, Trak1, Slc38a4, Neurl2, Lurap1, Jup, Plekhh1, Dcx, Ptdss1, Dbn1, Brms1, Fads1, Abcc6, Aco1, Mavs, Cpeb4, Prdm8, Tcf21, Plcz1, Trpv5, Nos3, Fxyd4, Leprotl1, Bcs1l,
Pklr, Prg4, Sox18, Mtarc1, Cacna1s, Lonrf2, Neurod2, Ywhab, Slc9b2, Tgif2, Hmox2, Stim1, Slc7a2, Slc25a28, Zfp961, Vsx1, Bmp6, Mmut, Cldn16, Hycc1, Cdc73, Ppp1r26, Men1, Anxa6, Fam185a,
Pitpnm1, Nae1, Foxj3, Dpp8, Abhd16a, Fbxo11, Btbd9, Cacna1d, Ms4a4d, Pigh, Cdh18, Prnp, Rhot2, Irf3, Arpc1b, Adam29, Il10, Lrp5, Slc39a8, Dnah5, Spatc1, Rapgef4, Eepd1, Plppr5, Fam184b,
Ppp3ca, Sctr, Cul3, Krt32, Lin7c, Galnt3, Faf1, Trarg1, Ccdc18, Six1, Slc30a10, Lsm1, Hbs1l, Cnbp, Rhbdf2, Unc13c, Tamm41, Cldn7, Vsig4, Sptbn2, Ap2a2, Cxcr2, Abcg2, Cacna1i, Dmp1,
Cyp4a10, Hjv, Scnn1g, Stx16, Tmem86b, Rnf168, Klk10, Elk4, Itpr1, Emc10, Exph5, Pla2g4f, Sgk3, Bbs10, Bag2, Specc1l, Eml3, Rad1, Cacna2d3, Micos13, Whamm, Snx10, Tmem38b, C2cd2, Grhl3,
Prelp, Fxn, Gm2a, Bola2, Ndufa8, Garin1b, Klhl3, Slc25a48, Sval1, Dok3, Med11, Dynlrb2, Abca2, Clpp, Fgf23, Masp1, Kcnj6, Drd2, Kcnj1, Pbld1, Col17a1, Plcb3, Ofcc1, Zbtb20, Myo6,
Arhgap26, Asxl1, Vav3, Cdc123, Clcn2, Slc25a47, 4933402N03Rik, Adgrb1, Myo7a, Aqp1, Pgap4, Plxnc1, Car2, Tbl1xr1, Dclk1, Hip1, Aff3, Phip, Slc20a2, Cebpb, Adgrl3, Nrsn2, Snapc1, Atxn7l1, Slc47a1,
Septin3, Atp5mk, Tspan17, Mybpc3, Agpat1, Ren1, Farsa, Ube2m, Cdca8, Kctd5, Capn10, Itsn1, 1700008P02Rik, Mynn, Peak1, Krt9, Mt4, Actr8, Gimap6, Apoo, Ccnd2, Hyal2, Cnnm2, Polr2h, Cd22,
Gipc3, Pygm, Reps2, Atp2b1, Wdr37, Stxbp4, Abcc5, Cpe, Elof1, Ank, Optn, Adcy1, Srp9, Tubal3, Pycr2, Emd, Fbxl3, Ptk2b, Hectd1, Oxgr1, Kptn, Prodh2, Alas2, Arhgap18, Slc5a2,
Bace2, Txndc2, Nherf1, Osbpl6, Mtmr14, Ergic2, Cldn17, Ncapd3, Resp18, Acy3, Cisd2, Ydjc, Kcnj10, Ift20, Grn, Slco1b2, Nipsnap3b, Arid3c, Man2a1, Vdr, Ifnl3, Zfp644, Pik3cd, Gstcd, Adcy9,
Dclk3, Uros, Wdr45, Nedd4l, Rida, Lrrfip1, Itgb6, Cav1, Foxp3, Dele1, Enpp1, Brpf3, Acbd5, Camsap3, Sik3, Cyp11b2, Krt1, Tex261, Npr3, Gad2, Myof, Tmem254, Ipo7, Dhx30, Dnaja1,
Fbxo10, Smim8, Ndfip1, Tead3, Jph4, Trap1, Atp2a2, Ccdc57, Cftr, Mrps25, Sepsecs, Hp, Akap9, Tbc1d30, Slc24a5, Slc6a8, Clk1, Atp6v0a1, Hfe, Cyp7a1, Nr3c2, Mzb1, Pm20d1, Agl, Hcfc2,
Cp, Cpt2, Kcnk12, Stub1, Myo7b, P3h3, Dytn, Alg11, Slc4a1, Art1, Calr, Mab21l2, Ubp1, Wfdc18, Myl12b, Cyp19a1, Zfp36l3, Ankrd60, Slc41a3, Ms4a1, Tnfrsf1a, Ace, Gprin1, Ints12, P3h2,
Slc38a10, Trp53, Mstn, Ermp1, Tmem203, Pou3f3, Trmt10b, Mtmr3, Cyb561d2, Mcf2l, Camkmt, Skic3, Hspa4l, Slc25a4, Trappc9, Neil2, Slc2a12, Tenm4, Atp7b, Grin2d, Rab19, Cd72, Cldnd2, Pla2g4e, Abca17,
Aoc1, Avpr2, Ttc39a, Gpd1, Zdhhc20, Hmbox1, Raver2, Tmem237, Aldh1b1, Sst, Csnk1g2, Sun1, Rsad2, Ncf2, Bmp3, Surf4, Tnfsf11, Drd3, Cyp11b1, Deup1, Slc26a3, Apmap, Nkx2-6, Xk, Zbtb4,
Nfkb1, Vav2, Frmd4a, Pou3f4, Zc3h12a, Lrba, Fam168a, Calcoco1, Lypla1, Hpx, Scgb1a1, Dnah1, Ppox, A1cf, Spic, Mapkbp1, Rhag, Alk, Gata1, Sppl2a, Snx5, Grid1, Apbb1ip, Sco2, Cckbr,
Hnf4a, Btbd8, Dpp9, Anxa1, Tsc22d3, Kcnj15, Steap3, Zfp69, Mmp15, Aqp6, Ctsa, Epb42, Fam217b, Nos1, Nek9, 6430548M08Rik, Mpzl3, Atox1, Nsrp1, Fkbp9, Il4i1, Syt17, Itgb3, Tm9sf3, Trrap,
Kctd1, Pgs1, Fgf13, Eftud2, Lpp, Slc25a21, Mdk, Adam33, Agap1, Rbmx, Scg5, Ulk3, Jakmip2, Ap3s2, Dnm2, Bcar3, Pmepa1, Ttc7, Slc4a11, Padi1, Wnk4, Gt(ROSA)26Sor, Scoc, Txlna, Bcl7c,
Aldh16a1, Ensa, Bms1, Bmpr1b, Atp6v1b1, Catsper1, Wwox, Mcrs1, Mr1, Atp8b1, Mgat2, Bcl2l11, Ngfr, Baz1b, Snapin, Cldn13, Cast, Kel, Cisd3, Mtss2, Ush1c, Cachd1, Edem1, Ndrg1, Grk6,
Nfat5, Il24, Iqce, Ftsj1, Hlcs, Dusp4, Gnao1, Ilk, Clcnkb, Dph6, Syce1l, Itgb8, Dnajb12, Pcdh9, Sun3, Naa35, Fads3, Rgp1, Hddc2, Vangl2, Evc, Stk39, Pnpla8, Kctd9, Sag,
Gpr63, Ascc3, Add2, Hibadh, Spp1, C9, Klf12, Slc31a1, Tm6sf2, Rasa1, Ank1, 1700123O20Rik, Ndrg3, Exoc3l2, Rab5a, 2700054A10Rik, Ptgs2, Bbs4, Fam186b, Tmco1, Slc35f5, Cacna1c, Scel, Cpa2, Ncald,
Plcg2, Ccdc32, Prom2, Trmt2a, Tmem151b, Rnf166, Ifih1, Fsd2, Wnk1, Ankib1, Smc6, Arhgap22, Slc31a2, Npc2, Pmpca, Slc6a3, Sema3f, Btbd2, Fryl, Prdx2, Gigyf2, Zfp61, Tnr, Slc26a4, Tnfrsf11b,
F2r, Spmap2l, Atp2b2, Fam161a, Slc4a5, Stard9, Cpn1, Pcsk2, Pierce2, Chd7, Ftl1, P2ry2, Ap4m1, Stac3, Otp, Rap2b, Upk2, Pus1, Chct1, Arhgef6, Hnrnpab, Borcs6, Erfe, Themis2, Slc26a1,
Vsig8, Lrrc3, Syn3, Parp2, Tnip1, Clcn7, Rhcg, Plvap, Fshr, Asb1, Clec2d, Mtif3, Gcgr, 1500009L16Rik, Tldc2, Mmp13, Cyth4, Aftph, Dip2a, Cbx6, Lypd6b, Baz2a, Abcg5, Cblif, Actl6a,
Eif4enif1, Gys2, Picalm, Slco4c1, Tmco6, Chtf18, Rin3, Nfe2l2, Pik3cg, Rrad, Fads6, Wdr38, Kin, Knop1, Pot1a, Hsd17b1, Bzw2, Il13ra2, Cyrib, Ogfod1, B2m, Mir27a, Togaram2, Ehhadh, Dtnbp1,
Marco, Cyp11a1, Casr, Rnf25, Bsnd, Zscan10, Sgms1, Mlx, Cyp17a1, Adck2, Kcnn4, Cdkl2, Pgpep1, Dnajc14, Pkp4, Traf6, Nacad, Lcn2, Guca2b, Irx1, Csn1s1, Pdgfd, 3425401B19Rik, Bach1, Arhgap23,
Lefty1, Arhgef10, Shank3, Zbtb24, AU021092, 1600014C10Rik, Bbs7, Limch1, Wdr73, Lonp1, Rnf214, Hspb1, Slc48a1, Dnase1l2, Acsm2, Irf8, Tex101, Eps8l2, Dsg1c, Cln3, Hsf2, Pld4, Trpm4, Nt5e, Sptb,
Spta1, Boc, Fam120c, Tigit, Slc11a2, Rwdd2a, Hecw1, Phex, Stx17, Tet1, Sesn3, Slc22a1, Slc34a2, Alb, Ecpas, Pfn1, Mtnr1a, Calcr, App, Gpr4, Necap2, Ninj2, Tial1, Prkag1, Hnf1a,
Zfyve26, Mtf1, Nppa, Dct, Ajap1, Avpi1, Rhbg, Acot12, Fcrl2, Slc34a3, Susd6, Cryba1, Krt77, Mrap2, Zmym4, Mybbp1a, Ptger4, Pde6a, Smoc2, Aqp3, Erc1, Sms, Slc1a1, Plce1, Tctn3,
Pde10a, H1f10, Rogdi, Fbxw18, Naaa, Gatm, Zbtb43, Cc2d1b, Chaf1b, Nptn, Gna11, Atp7a, Nfatc4, Ryr1, Prlr, Slc22a6, Bmal1, Tmprss15, 4931429L15Rik, Htr7, Dnajc30, Hgsnat, Nlrp2, Cox7a2l, Usp20,
Cyp27a1, Baiap2, Cps1, Sox8, Kcnk1, S100a16, Pkn1, Tgfb1, Gcm2, Ndfip2, Htr1f, Niban3, Klf1, Itga8, Wbp1l, Ndufs1, Usp15, Nipal4, Tmem72, Rrm2, Timm22, Gnas, Asb15, Zfp593, Prkdc,
Twist1, Fam53b, Kifbp, Atf2, Calca, Orai1, Pcsk5, Akap7, Cybb, Cybc1, Foxo3, Rint1, Prep, Pthlh, Zfp341, Gmds, Arrb2, Atp6v1h, Nek11, Mc2r, Rps6kl1, Slc26a7, Ralgapb, Xdh, Slc12a3,
Col4a4, Duoxa2, Rreb1, Tk1, Abca7, Glmp, Myl4, Abcc4, Sorbs2, Ndufa1, Cep295nl, Lonrf3, Pdgfrl, F10, Cldn2, Anxa7, Gpr146, Peds1, Cyp24a1, Nr0b1, Drg2, Cyb5d1, Cers5, Skor1, Plet1,
Ldlr, Camsap1, Cybrd1, Prrg2, Abcg8, 1700012B09Rik, Usp31, Cldn34b2, Chn1, Tmed3, Slc12a1, Zmynd8, Tmt1b, Nub1, Lmnb1, Tmprss6, Sbsn, Ptger1, Slc39a2, Nmrk2, Rpap3, Agtr1a, Tmtc4, Pou2af3, Znhit6,
Sptssb, Hspb8, Bloc1s4, Scube3, Jak1, Ptpdc1, Dntt, Nes, Slc2a9, Casp4, Cenpo, Minar2, Ptger2, Fbxo7, Dnaaf2, Chd3, Epb41, Epha5, Cnih2, Krt7, Moxd1, Cstdc2, Cnnm4, Plekha1, Hamp2,
Dlg4, Tbc1d4, Acsf3, Cdh23, Tppp, Zfand3, Slc9a8, Oaz2, Svep1, Sidt2, Fgb, Lrrc28, Ralgapa2, Gria1, Exoc6, Rxfp2, Gper1, Dmpk, Rpia, Cd55, Acat2, Prkab1, Cdca5, Ash2l, Cltrn,
Rnf144b, Trpm6, Sgk1, Btk, Tfap2b, Nmnat3, Lrrc8c, Trf, Tmem68, Col4a5, Gng12, Fam43a, Adamts16, Gast, Ldlrad1, Grhpr, Sec61a2, Ercc3, Celf4, Timm17b, Csf1, Mmaa, Dync1i2, Gmnc, Hsd11b2,
Serinc3, Zfp106, Cul4a, Hamp, Lrch2, Trim9, Ampd2, Pof1b, Lmna, Slc7a5, Stx19, Sgsm1, Rasd1, U2af2, Tent5a, Lax1, Cmpk2, Dnajc2, Apoc4, Ddx39a, Sptssa, Igsf9, Pcsk4, Zfp445, Abcb10,
Gprc6a, Jam2, Gnb1l, Slc6a6, Sdha, Txnip, Lrrc41, Cln8, Tspo2, Sun5, Coq6, Rap1gap2, Slc28a1, Rab20, Slc22a14, Ptpn20, Kmt2d, Hmox1, Arl5c, Diaph2, Mysm1, Satb2, Trpm7, Hexb, Lrrc78,
Rhd, Papola, Zbtb44, Sfrp1, Rras, Proser2, Rdh16, Tcea2, Ipp, Fbxo42, Exoc4, Cracdl, Pdyn, Hk1, Clock, Gpcpd1, Col16a1, Duox2, Srek1, Samd9l, Pth, Sptlc3, Carf, Lrp1b, Plekhg2,
Olig1, Mrln, Insyn2b, Pja1, Rrp8, Gstz1, Dnajb14, Rfc5, Etv6, Wwp1, Rpl38, Abhd8, Eif2ak2, Kcnh6, Cldn4, C1qa, Cmpk1, Mme, Chchd10, Pls3, Odf1, Gjd4, Adgrb3, Setd6, Dcaf8,
Smoc1, Pdpn, Spred1, Rln3, Ppp2r2b, Ptprd, Dach1, Fbxl5, Ppp1r35, Cbs, Frey1, Comt, Trib1, Sec31b, Nsl1, Fam20c, Bscl2, Tfrc, Zbtb32, Srpx2, Jak2, Cyp2r1, Enpp4, Unc80, Prpf6,
Mpdz, Dpf3, Nedd1, Nup62cl, Gfap, Eif2ak1, Kdm4c, Pnmt, Cyp27b1, Tex2, Zfp536, Agxt, Colec10, Il6st, Gar1, C1qc, Nucks1, Prss2, Mpv17, Slc46a1, Phospho1, Me2, Rgl3, Tmem174, Rnf180,
Zfp280d, Edn2, Mfsd2b, Pak6, Itch, Ube2i, Tlk1, Adamts1, 4921509C19Rik, Ipo11, Tpp1, Jmjd8, Pold4, Slc8a3, Keg1, Spata31d1c, Selenbp1, Prkcz, Izumo1r, Fto, Ltbp1, Entpd1, Atpsckmt, Clcn5, Cd84,
Clvs1, Aadacl4, Gulo, Nisch, Ehd1, Tmem263, Iigp1c, Vwa8, Ptms, Macir, Idua, Pdcd6ip, Syt7, Gopc, Slc46a3, Ireb2, Ccs, Alg9, Zwilch, Kcnk5, Espnl, Tfr2, Rab40c, Eid2b, Tspan7,
Tusc2, Cox19, Rrm2b, Cyp2c23, Cpeb3, Zfp831, Trmt10a, Ncs1, Agtr2, Kics2, Tfcp2l1, Rnf7, Hspa5, Tomt, Atrip, Cdk14, Abcb11, Abl1, Fam222a

Exact source: MP:0001765
